# Chronic cholecystitis

Organism: Homo sapiens
Source: DisGeNET, all sources
Class: Disease or Syndrome

Score below 0.1, mostly text-mined (16):
- TP53 (tumor protein p53)
- VEGFA (vascular endothelial growth factor A)
- ALDH1A1 (aldehyde dehydrogenase 1 family member A1)
- BCL2 (BCL2 apoptosis regulator)
- CDH1 (cadherin 1)
- CDKN2A (cyclin dependent kinase inhibitor 2A)
- FOS (Fos proto-oncogene, AP-1 transcription factor subunit)
- GDF9 (growth differentiation factor 9)
- MCAM (melanoma cell adhesion molecule)
- MSI1 (musashi RNA binding protein 1)
- MAPK3 (mitogen-activated protein kinase 3)
- S100A8 (S100 calcium binding protein A8)
- S100A9 (S100 calcium binding protein A9)
- VEGFC (vascular endothelial growth factor C)
- HS3ST2 (heparan sulfate-glucosamine 3-sulfotransferase 2)
- H3P10 (H3 histone pseudogene 10)

UMLS: C0085694
